Hemiechinus auritus: curated Gene Ontology annotations
Source: UniProt-GOA
Evidence codes: ISS sequence or structural similarity

mitochondrial inner membrane (cellular component, GO:0005743)
- MT-CYB (Cytochrome b): located in, ISS
- MT-ND4L (NADH-ubiquinone oxidoreductase chain 4L): located in, ISS

respiratory chain complex I (cellular component, GO:0045271)
- MT-ND4L: part of, ISS

NADH dehydrogenase (ubiquinone) activity (molecular function, GO:0008137)
- MT-ND4L: enables, ISS
